Organism: Homo sapiens
Source: Probes & Drugs

Targets (10):
- HDAC1 (histone deacetylase 1): inhibitor; biochemical pActivity 6.64; cellular pActivity 6.72
- HDAC4 (histone deacetylase 4): cellular pActivity 6.29
- HDAC3 (histone deacetylase 3): cellular pActivity 6.52
- HDAC9 (histone deacetylase 9): cellular pActivity 6.37
- HDAC6 (histone deacetylase 6): inhibitor; biochemical pActivity 7.51; cellular pActivity 8.0
- HDAC2 (histone deacetylase 2): cellular pActivity 6.42
- HDAC11 (histone deacetylase 11): cellular pActivity 6.09
- HDAC5 (histone deacetylase 5): cellular pActivity 6.68
- HDAC8 (histone deacetylase 8): inhibitor; biochemical pActivity 6.82; cellular pActivity 6.86
- HDAC7 (histone deacetylase 7): cellular pActivity 6.74

Compound: J27644
